Organism: Xenopus tropicalis
Source: Alliance of Genome Resources disease annotations
Evidence codes: IEA electronic annotation

Associated genes (1):
- tp63 (tumor protein p63): implicated via orthology, IEA based on TP63 (Hsa), Trp63 (Mmu)

Disease: ectrodactyly, ectodermal dysplasia, and cleft lip-palate syndrome 3
An EEC syndrome characterized by autosomal dominant inheritance of absence of the central parts of the hands and feet, resulting in split-hand/foot malformation, ectodermal dysplasia, and cleft lip with or without cleft palate that has material basis in heterozygous mutation in the TP63 gene on chromosome 3q28.
Identifier: DOID:0060783
Synonyms: EEC3; EEC Syndrome 3
Parent terms: is a EEC syndrome; is a Congenital Foot Deformities; is a Congenital Hand Deformities
